Organism: Mus musculus
Source: miEAA, miRWalk GO mature

microRNAs (3):
- mmu-miR-425-5p
- mmu-miR-125b-5p
- mmu-miR-29b-3p

microRNA set: GO0008635 activation of cysteine type endopeptidase activity involved in apoptotic process by cytochrome c
